NMD3
Saccharomyces cerevisiae, YeastEnrichr library PPI Hubs BioGRID 2018

Set type: interaction partners of the named gene

Genes (81):
ALB1, ARX1, BFR1, BUD20, CMR1, CRM1, CYS4, DBP5, DED1, DHH1, DIA2, DPB11, GIS2, GLE2, HHT1, HHT2, HSP104, HSP82, JJJ1, LSG1, MEK1, MET1, MEX67, MMS22, MRT4,
MRX16, MTR2, NAM7, NIC96, NMD3, NOC2, NOG1, NOP2, NPL3, NUG1, NUP159, NUP82, NUP85, PUF6, RDN25-1, REH1, REI1, RIX1, RLP24, RPC82, RPL10, RPL12A, RPL12B, RPL16A, RPL17A,
RPL1A, RPL20A, RPL23A, RPL24A, RPL25, RPL3, RPL35A, RPL35B, RPL5, RPL8A, RPL8B, RPN11, RPN5, RPP0, RRP17, RVB1, SBP1, SSA1, SSA2, SSA4, SSB1, SSB2, SSC1, TDH3, TEM1,
TIF4631, TIF6, YEF3, YJU2, YVH1, ZUO1
